Cell type: Plasma cell, Heart
Species: Mus musculus
Database: CellMarker 2.0
Cell Ontology: CL:0000786
Papers: Single-Cell RNA Sequencing to Dissect the Immunological Network of Autoimmune Myocarditis. Circulation 2020 (PMID 32431172)
Tissue: Heart
Condition: normal

Marker genes (3):
- Eaf2 (ELL associated factor 2): experiment (PMID 32431172)
- Ighj3 (immunoglobulin heavy joining 3): experiment (PMID 32431172)
- Jchain (immunoglobulin joining chain): experiment (PMID 32431172)
